Organism: Homo sapiens
Source: DisGeNET, all sources
Class: Finding

Score 0.1 to 0.3 (14):
CASQ1, CHAT, CHRNA1, CHRNE, COL6A1, GFPT1, LAMB2, SCN8A, STIM1, CNBP, COLQ, SARS2, ORAI1, PNPT1

Disease: Type 2 muscle fiber atrophy
UMLS: C1864580
